Organism: Homo sapiens
Source: Harmonizome dataset ENCODE Transcription Factor Targets (part 1 of 4)
Set type: transcription factor
Association: target gene-transcription factor associations by binding of transcription factor near transcription start site of gene
Measurement: transcription factor DNA-binding by ChIP-seq

Genes (10911):
ACO2, IRF1, ADSS2, CERT1, MIR1908, KCNAB3, HSPD1, MRS2, OR52K2, PUS3, PARD6A, CCSER2, NSMCE1, CAV1, PAFAH1B3, CDIP1, CBFB, H2BC10, SMIM26, CRAMP1, COL7A1, NAA16, MIR4503, GTF2E2, PUM1,
GCNT1, PDP1, CASZ1, ZNG1C, CARD8-AS1, ANKHD1, PCNA, PI4K2A, DAAM1, R3HCC1L, IRX6, CCDC88B, CCNG2, BRAT1, IDH3A, AFDN-DT, CHRNE, LOC100507217, HDAC4, GORASP1, PPP1R26, PGLYRP4, MAL2, RANGAP1, PDCD6IP,
METTL2A, RAB12, FIGLA, INTS5, KCNMB2, GFER, HCN2, COTL1, INCA1, NECAB1, SLEAR, GABPB1, KLHL41, KRTAP6-2, NPPA-AS1, KY, HSF2, NUDCD2, HOXD3, RBM14-RBM4, MIR3654, CCL15, MIR3612, IRAK2, KCTD5,
FLJ22184, MIR589, HTR1E, RELA, NFKB1, GUCA1B, CAMKK1, LOC100128398, GLT6D1, CASP3, BROX, ATP2A2, MCAT, DNASE1L1, PFKFB2, CLCF1, NEU3, GDPD4, KIF2A, CCNG1, NFATC3, CYTH4, PHKG1, LAMA3, PECAM1,
PA2G4P4, KHK, FAM131A, MIR103A1, MCL1, ARHGEF37, PCDH7, KDM4B, LONRF3, COXFA4, POLRMT, CD84, LOC653653, INSIG1, ANP32E, KRTAP5-5, MIR1253, AVIL, KCNN2, CLDN1, MIR3685, MN1, MSANTD4, ADCY4, FBXL12,
ETV6, DPP7, C2orf76, CDKN2C, CDHR2, M6PR, ERCC6, BZW1, KRT77, MIR16-2, PIP5K1C, CHAC1, MIS18A, GON7, CCNQP1, AGBL5, ANXA6, CLEC2D, MIR1265, PPP1R1C, ZNF22-AS1, GRINA, PSG1, GBP2, FRY,
LRP12, LINC00311, PCGF3, LOC100132356, YJU2B, KRI1, GNG8, BHMT2, NR2C1, H2BC15, CHST3, LAMB1, BTBD18, MXRA8, CDK14, HSCB, DND1, GREB1, FBXW11, LOC646903, ANXA9, FARS2, GOLGA1, INO80B, DUS2,
H6PD, ADD2, MDC1, IL6, RBCK1, OR2T33, KLHL9, ERMAP, NBEAL2, NFASC, GOT2, GATA4, ECSIT, LDOC1, ICE2, MIR106B, MTRES1, PDZK1IP1, AHSP, CHMP2B, FREM1, HACE1, MAGEB2, AGXT2, NEBL,
LCN2, GLIS1, MAST3, EID2B, KIAA1328, DHRS2, CCT6A, DLGAP4, CECR7, FUS, LRFN5, MAP1LC3C, DNLZ, APOA1, ERCC8, HOXB13, COL8A1, HDAC5, FBH1, HSP90AA1, PIK3R4, NFE2L3, MORC3, PLPPR3, MED11,
HIRA, LOC286370, DNAH10, MESD, LRCH3, NHEG1, ITIH5, LPGAT1, F2RL1, NUDT5, DCAF8, DOCK9, EI24, RASGRP4, OR4K2, DERL1, HOXC11, ANKRD16, C2CD4D, LOC643441, NAT10, KIAA1671, ITIH3, MPLKIP, CBY1,
IQUB, APOBEC3A, ATP5PF, MIR4757, ITGA4, A4GNT, AVPI1, H2BC8, ATOH1, H2BC21, ADAM20P1, BCL6B, LTV1, CHMP4A, RC3H2, FBXL8, EPRS1, ADCY6, ACP7, HMGCS1, GADD45G, MPC2, MED18, PRC1, ISYNA1,
MRPL43, DEDD2, LOC100287036, RAB11FIP5, LOC286238, RTL8B, RESP18, BIN2, CD28, PLA2G4A, ABHD2, OGFRL1, MGST2, RASA2, PPIEL, CIMAP1B, PIP5K1B, ECE1, AMPD3, CEP120, HNRNPL, LOC339593, FRRS1, METTL15, LOC400940,
FNDC4, CEP85L, MIR3173, PDIK1L, LINC00114, PLEKHA8, FBXO9, CC2D1A, MIR449B, HOXD1, DNAJA4, DVL1, CDK2AP2, METTL9, CDC5L, CCDC149, CRIP1, HID1, IL10, FOXA1, KANSL2, MIR10A, LOC339874, FKTN, PRXL2C,
PPAT, FAM120A, GPR158, OCEL1, GLE1, NIPAL1, LCN1, FGD6, ERI2, MRPL39, HPN, DALRD3, LOC283332, JPH1, CDCA7, FAM170A, PCDHGB7, MTTP, AKR1E2, GAST, CLCN4, FER, MPV17L2, PIGY, CEP170,
CHCHD6, ACVR2A, ADAMTS8, BCL10, LRRC37A3, KRT31, PMS2, RCSD1, HILPDA, CCDC69, FRMD3, NKX2-6, MAGI2, AGFG1, KLF7, IL6R, GXYLT1, CDCA7L, CA9, MYNN, LOC100131655, FXYD7, LINC02908, MELTF-AS1, VPS26C,
MIR648, ATF7IP, OXNAD1, NALCN, CDCA2, MLNR, RAMP2, NEMF, NLRX1, ATP6V1H, ING5, CMA1, CHMP1A, LIME1, INO80C, PC, PRKAG2, DHRS12, DGLUCY, CTSA, TMEM94, GAGE2E, NASP, MIR18A, PRR5,
ABRAXAS2, PSD4, HAAO, CCNP, ECD, CREBBP, NAXE, TEDC2, CALU, NCF2, CRYBA2, IRAK4, FAM219A, MAP4K2, BIRC2, ARMC7, EEIG1, MAP3K3, DHPS, LOC728392, LINC02870, MR1, EHF, FGF7, CNTN3,
KIF16B, DLX6, CHKA, LARP4B, ETFRF1, NHP2, FLJ30679, FNTB, ID2B, LMTK2, KRAS, MORN1, KLRC3, GLT8D1, FAF2, POLM, HMGA1, DCP2, IL36B, ASCL2, FAM217B, DEXI, NAT14, FPGT, FAM161B,
RDH10, PLAA, INSR, MIR3918, GBP6, CDK7, NRARP, KLRF1, CXCL10, P2RX3, MIR105-1, CORO7, PRKRA, HMGCR, ETFB, DEPDC5, KRTAP10-3, CMIP, CMPK1, PRKCZ, DAPK2, NUP37, ADAMTS12, H4C3, GLCCI1,
DDX11L2, ARHGAP18, ECM1, LAT2, OSTF1, ADGRG3, TAFA3, KLF5, ARVCF, ILF2, DUSP10, RUMY1, DRAP1, CLSTN1, IL13RA1, INPP5K, AKR1C3, CYSLTR1, FOXQ1, GLUL, DTL, LOC100128288, GABARAP, MUCL3, FILIP1,
LRP6, HARS1, COA6, IQCE, LAMA5, POMT2, CFAP90, HDAC3, GAGE2C, CETN2, GABRR3, OR2L13, DEFB1, LIN7A, NPM2, H2AC15, NKAP, NALF2, LLGL1, CHCHD7, GALR2, QSOX1, ELAC2, LOC339807, EPS15,
DDX41, MIR1283-1, NOX5, INTS7, FNIP1, PGLYRP1, PDGFRB, DCTN2, C16orf95, GDI1, GPR25, METTL4, CISD1, CALM3, DENR, CALB2, MOB1B, NFATC2IP, MT1X, OTOP2, FRRS1L, PRRG2, NMT1, FATE1, NUP62CL,
TENT2, OLMALINC, CKAP4, PCDH17, MRPL47, FOXP2, IFNAR1, PNPLA4, RCL1, AGO3, LOC100130987, MIR4276, DDX60, ALDH9A1, RBM15, PHLDB2, BYSL, DPEP1, CWC15, HSDL2, FIP1L1, HS3ST3B1, CACNB3, IL5, MLXIPL,
AGPAT4-IT1, LRRC4C, PCDHA7, HACD4, IRF2BPL, ARL13B, LOC730101, CST9, AKAP1, LOC151475, AKR1B1, RBPJ, BICDL3P, FAM47E, DHX29, DEFB122, HDGFL3, PCDH15, ITSN1, MIR612, GJA10, PTGES2, MIR3155A, BIN3, CXCL13,
GUSBP11, ARL5C, MARK2, NMB, GJA3, DUS4L, HDAC11, KRT38, MIR155, PBX1, CDC42BPA, ABCB11, RASGRF2, MTF1, N4BP1, BLCAP, CTSD, FBXO6, GPSM2, GAPVD1, CYB5A, NT5DC1, MIR3648-1, MIRLET7I, GPR18,
DENND4C, CCL14, MRPS15, CHML, POLH, PTPN13, DGUOK, CYP8B1, TSLIG2, CCR3, MAZ, FSHB, REEP2, MBP, FAM86DP, ICA1L, MRGBP, PPP1R10, DNAJB13, CPSF4L, CCAR1, MAP3K13, ABHD1, MIR548Q, PRMT1,
CCDC61, CSNK1G2, ALMS1, LRP1B, KLHL27, ACTA2, NUP153, KATNAL1, APOH, CLEC16A, RANGRF, NSMCE4A, DHX30, CLPTM1, CRK, DCTPP1, ABCA3, CCDC97, MECOM, APBA1, KANK4, NRM, NGLY1, LOC643486, LIMK2,
ELANE, OFD1, RBBP8, NAA80, ENO1, FLNC, MON2, IL1A, CARMIL1, ARFIP1, COL18A1, KLRC2, MIR875, DNMT1, PRORP, NSD1, MYO6, BCAS1, CALHM1, ARRDC4, KHDC4, MYT1L, GABRB2, OSCAR, CUL3,
DDAH2, PYGB, ARIH1, LOC154872, LIG1, EFNA1, CKMT2, PDLIM7, LRRC3C, LOC100506083, HIGD2B, OR7E14P, MAP3K6, AMELY, C1orf162, CNDP2, PIGQ, KRTAP4-9, GAS2, EXTL2, MIR2861, MMUT, CYLD, EXPH5, MIR1539,
HIVEP3, LOC153684, ZBED8L, BCL6, ACTN1, PLEKHA5, PPP1R35, ARF4, LRP11, PIN1, LINC00862, LACTB, JOSD1, ARHGAP33, RBP4, C8orf74, CIB2, MYH14, PCDHGC5, PAIP2, COL1A1, CELA2A, RASGEF1C, PYROXD1, PSMB7,
ODR4, CERKL, DDX39B, LOC284788, GIT1, PPID, PTPRH, GRK7, CDH22, EEIG2, PEA15, CLMB, JPX, BMI1, DHDH, MRGPRX2, TRIR, MFSD2B, PPP1R14A, MIDEAS, CHST12, PABPC1, NTN4, ARHGEF28, H2AC7,
EOGT, ARFGAP3, MIR128-1, LOC100287944, MIR548AA1, LINC00518, MYB, ALDH7A1, MUC1, DDX53, CDK5, ADRA1D, EFNA5, B3GALT4, FRS3, NOL9, MIPOL1, CNBD2, MIR611, PSMC6, RAP2A, CCNO, MTLN, FANCB, ABI3,
FAM53A, MIR449A, MITF, CTNNBIP1, CDA, MIR583, PGA3, PPP1R3E, OR52N2, ELOVL7, CKS2, LOC646862, LRRC70, RAB14, PRKAA2, HNRNPAB, GATC, ANKRD33B, AQP6, IFT81, RTRAF, B4GALNT4, RDM1, PRDX2, MRPL12,
MYO18A, MAN2A1, NR1D2, MDM4, AIFM1, ARHGAP23, GASK1A, CAPN2, MIR26A2, PRKX, CHST11, ADRB1, IGFLR1, LIPH, CEP20, AXIN1, FNDC5, CRISP3, KIF3A, CASP8, MPHOSPH10, PITX2, HEPN1, CAMK2N2, LEMD2,
COMMD2, KRT25, MINDY1, NADSYN1, PLA2G10, CA12, DEPDC1, DCLRE1C, C1GALT1C1, DYRK3, DNAJB8, DNASE2, MMP19, CCT3, PHKA2, KPNA3, NID1, RBM22, EDRF1, RAD51B, BLOC1S1-RDH5, PSEN2, NLRP1, CDK13, LRCH1,
RASA3, PEG10, GOLT1A, IP6K2, HNRNPUL1, CCDC142, PROCR, PKD1L1, PIGO, POLK, LOC100130872, RAB26, MRPS16, MELK, PLA2G6, CHURC1-FNTB, ARHGEF40, CPNE8, IWS1, GANAB, PROCA1, NNT, MIR4524A, CD276, CTDNEP1,
PLCD3, LOC646626, CDKN2D, MAP2K5, PAXX, OTUD5, EPHX2, GTF3C4, PRICKLE1, CTF1, PLEKHH2, KCNK10, NIFK, CIMIP6, CTDSPL, KLHL30, IMPDH1, PMS2P1, CNTNAP2, POP5, CHST15, COX11, CUTC, MRPS2, CA14,
DUSP22, PSMB6, MIR4424, CDK10, GNG2, DNPH1, MTCH1, RAP1B, NDRG1, CENPT, CGB7, C1orf115, OR8B3, CLASP1, LOC100507194, MIR548F1, CDIPT, DRGX, APC, NUP214, INTS9, INTS2, MORC4, KAT2B, EEF2KMT,
FCHO1, LCE3A, RBMS2, ARID5B, CCDC77, MIR4263, HSF4, HLA-DRB5, LOC100133315, ALDOA, JPT1, LRRK1, COMMD8, OR2M5, CTDSPL2, AIG1, ACTN3, COQ6, PITPNM2, PRMT7, MUC13, ORAI1, JRK, CD55, FGR,
POLR2F, GPM6B, MNS1, PPP1R8, EXT2, IFITM2, PLXNB2, SPINDOC, A4GALT, GDF7, HIF1AN, ARMC12, DOHH, NAMPT, HOXC10, MIR1284, CABLES1, LOC100506207, LOC100505658, MIR1207, FPGS, DNAJA3, POLQ, MIR1304, MIR4755,
IQSEC1, LOC100130264, DKC1, MIR3618, PTPA, NEDD4L, FOXA3, FAAP24, MANBA, B4GALT6, CAT, MIR3158-1, AMZ2, NRG3, LOC374443, GNA14, APPL2, BUD13, CSTF3, MTMR2, DRG1, CARMIL3, EXO1, GALT, CHD8,
EPN3, FJX1, RABEP2, CLCN5, PCDHAC1, ACD, NRF1, PKD1L1-AS1, DHX34, DACT3, EHMT1, PLAGL1, MIR3193, FLJ42351, DPM3, CAPS2, FBXO48, GAA, CLEC9A, KCTD13, MIR1468, FAP, DDX20, NINJ1, PLSCR1,
ATF6B, ILF3, NR5A1, GHITM, MUCL1, INPP5B, CD22, FKBP5, CYP24A1, LIN54, ABTB2, PRKN, PTPN2, MIR374A, GPS2, NFIC, RB1CC1, EXT1, ANXA2R, CHD7, ADAM1B, PARP1, DNAI2, DLGAP5, PLPBP,
HS3ST4, CPT1A, HOXC12, MBD4, ABLIM2, LOC100507564, FAM234A, ADCY10, PSMG2, GSTM5, POLDIP3, ARID2, ERLIN1, ANKRD12, MYH8, GSTM3, PANX2, CCDC158, CREM, C12orf43, DOCK2, LINC00173, RFC3, GPR62, FKBP11,
NPSR1, GNAQ, CNTROB, ACAD8, PPFIA3, GLOD5, PCSK4, PCMTD1, LAMB2, OR5P2, CENPN, LATS1, NDUFAF7, ITGA3, PARM1, NUDT21, FAM43A, HEPH, CLDN24, LINC00574, ADGRB2, MIEF2, RDH11, CFAP20, PRLR,
LOC641746, ENTPD6, OMA1, IFITM10, CD44, FMR1, ENPP2, PDSS1, SLC67A2, ARHGAP28, NYNRIN, MIR3667HG, RASAL1, OR4C12, LOC100506801, LOC440117, LINC00273, ARMC1, DENND1A, LOC100288842, IFNLR1, MRFAP1L1, MRPS12, BTRC, PPP2R3A,
ABCG2, AGAP3, GRB7, LOC100288846, CTSH, DERA, CDKL1, EIF3K, KAT5, H2AC16, CACTIN-AS1, PET100, CLEC4E, BMP1, MIR3661, BID, MIR4754, OR51E2, CLGN, REC114, IFI27L2, HRH1, ALPK1, FXYD1, CXCL2,
MESP1, LBR, SLC33A2, SIRAL2, PAQR4, DCTD, MT2A, MAX, MEA1, PGLS, BTBD9, MOGAT2, PTOV1, MAP3K14, DDX27, N4BP2L2, DDX54, NPDC1, PREB, MRPS31, PRDM14, IKZF5, PECR, PRDM2, CERS1,
DNAH8, PDZRN3, IL34, MGC15885, ASIC2, HHIPL2, MC1R, MIR4434, IFT88, CRIP2, H3P6, LOC148709, RANBP1, MMP24, PAAF1, MUS81, GLB1, CREB3L2, DCTN1, MPEG1, EXD1, ASS1, P2RY11, GTF2I, GKN1,
MIR3175, HNRNPU, C1orf74, ATM, MGAT2, MIR376A2, DDX19B, ABCB8, ID2, GMIP, OAZ1, MYO19, REEP4, CALB1, C20orf204, FSBP, HEATR6, FBXO33, CFAP276, COMMD1, GH1, PRORSD1P, ADIPOQ, CFAP97D1, EMC4,
MIR3663, OXSM, DHX33, MIR107, RFX2, CMKLR1, LOXHD1, PCYOX1, LOC731424, MIR941-2, NDUFAF2, RCOR2, CALCOCO1, LOC391322, MIR610, HCG11, H2AC2P, MIR144, MBD5, COIL, CCDC107, PTPRK, ADAMTS17, PPM1F, FXR1,
RABGAP1, CCDC71, ADAMTS18, NATD1, ECE2, HNF4A, CEBPA, MIR3926-1, NRBP1, FANCL, HERC5, CHD6, MORN5, TASL, MS4A12, MIR2392, HEG1, LINC00221, PEX1, MIR4798, GRB10, C1orf56, MIR1260B, OR5D13, BTNL10P,
BHLHA9, C14orf119, LINC00200, NUS1, EIF4G1, KCNG3, CDH10, BIVM, EAF2, MIR450A1, MIR371A, SACK1D, EFEMP1, PRKCB, MIR199B, PLOD1, LINC01121, NOG, KIF5B, HSPB8, PIGF, MROH8, ARHGAP26, EDEM1, ANKMY2,
GCFC2, ANAPC10, F5, MIR376A1, MIR4422, DPY19L3, NRBF2, BRD8, GRK4, BDNF, LOC653486, B4GALT7, DNASE1, YWHAH-AS1, PTMA, CALM1, MAIP1, AMMECR1L, GCNT3, ATRNL1, GM2A, MRPL9, KLHL4, LINC00310, IER5L,
PTS, GMCL1, PASK, CPSF1, KRTAP5-6, MFSD2A, ACADM, OR51A7, LLPH, GPR149, RAB1A, LYSMD2, HSPB3, NICN1, CEACAM18, MIR599, FBXO40, NXN, LOC115110, DCDC1, BOP1, CCDC7, NKD1, CNKSR3, QRSL1,
ANAPC2, PDE4A, PANX3, GNAT1, RBM15B, LYPD6, OOEP, IL33R, F9, ARF3, RAB1B, FAM24B-CUZD1, KIZ, MYL12B, ILKAP, MINDY4, GPATCH8, KLRD1, RCCD1, H4C6, ACOX2, RAB2A, PTPRJ, C6orf52, FYCO1,
HCN3, POLB, MTCH2, ATP5PD, CCP110, KRTAP10-10, DEPDC1B, CASP9, PRKAG3, ALOX15, ATP2B4, EEF1A2, ITPR3, COQ3, DSCAM, FAM219B, IFIT1B, ARFIP2, KRTCAP3, CNTD1, MIR592, MANSC4, LOC100128076, AMACR, PSMA4,
B2M, GBE1, ICE1, BEST1, LDLRAP1, POM121L2, HARS2, LENG9, GARIN2, PDCL, TMEM272, CYP27C1, RABL3, CHPT1, MIR553, NUB1, KCTD6, PRAMEF11, PCBP3, MDN1, PSPH, MIR26B, PPP1R12B, CHUK, NDUFB8,
RFC2, LOC100506422, LONP1, GLG1, NRDC, PHF7, OSBP, GTPBP8, FAM163A, MIR377, GSDMD, KRTAP13-4, EXOSC4, C1QTNF2, LIAS, INSIG2, ITPR2, PDCD2L, AK9, PGS1, LRPAP1, ARMC9, CSTPP1, PIF1, RBM33,
DEAF1, RABEP1, IZUMO4, PPP1CB, TSLIG3A, B4GALT4, FCER2, CD14, PTK6, COL4A3, LTB, QDPR, ATP5MF, CBX7, GRPEL2, MIR4669, INKA1, PDGFRA, CDK16, CCDC47, CDK8, NIT1, INSM2, DLX4, MIR3679,
RETREG2, LOC400655, WASHC2C, ATR, KLHL36, BORCS5, AKAP12, CEP76, FDX2, DAGLA, MIR941-4, DNAJC16, OR52A1, ELP1, GP6, PTPRVP, ELOVL3, FAM234B, ALG5, MVK, MYDGF, ANAPC5, MIR3064, PCDH1, LARP4,
FSD1L, PAG1, PIK3R3, HCST, IDH3G, HRC, GUCY1B1, PNMA1, GSE1, PLAAT3, PLAC1, CD8A, CES1P2, AFF1, PTGDR2, PLEKHA3, LOC90834, EAF1, KBTBD2, MIR4515, DEPDC4, FAM81B, NAV3, BABAM1, F11R,
AAMDC, PAN3, COG1, NFKBIB, DSTYK, CHDH, MED10, GJB5, AHR, MIR1306, PSMD4, CSNK1A1L, PTPN3, DHX57, GDF5, ARPP19, ERBIN, ARHGAP35, OR5I1, MAN2A2, ALG1, AKT3, EPB41, LINC00111, MYO10,
CCDC197, CSTB, MIR617, KRTAP10-5, FGF8, PRXL2A, CMTM4, ELOVL2, ITPRIPL2, DDX51, DKKL1, C1orf54, SPEN-AS1, DTNBP1, CTNNA3, GUF1, NRG4, NUP188, MIR373, NOS2, MAK16, POGLUT2, MIR604, C1D, ARHGEF10L,
MIR19B1, SHTN1, B3GALNT2, CCR10, PHACTR4, CREB3, NDC1, PRR7, POLR3A, RALY, CD163, GPD2, DSC2, KCMF1, DHX35, NIT2, GTSF1, HAS2, ABL2, MIR1208, MIR4659A, PSMD2, DPYS, MTRNR2L8, MAN2C1,
PRAC2, MIR1976, BLK, OGN, MIR181A2HG, EBAG9, ELK1, AFF4, BBOX1, ELFN2, NVL, HS1BP3, PSMD10, DTNB, AGFG2, PDIA3, CCDC24, C11orf52, APLNR, LHX3, HMGN5, PRPSAP1, BCOR, ATG9A, KYAT3,
PSMB5, GASK1B, FEZF2, BCKDHB, FAM43B, EEF2, DYNC1I2, MORF4L2, DLD, HOXB5, PRRT2, MIR595, RPP38-DT, B3GAT3, ACTR3, ACTR3B, APOL1, COPS7A, HLF, C18orf32, PHF21B, BRMS1L, MIRLET7F1, HMBOX1, CCT6B,
C11orf86, CD2BP2, MIR4719, GTF2A2, LYSMD3, IPCEF1, BMP2, MTRNR2L7, ACTL8, NEURL1B, MAPK3, MEMO1, ORC2, POU2AF1, NPPC, CCDC12, DENND6A, MIR376C, KCTD14, PKP3, CCDC174, LMNA, DAPP1, DUSP12, ENPP1,
GALNT4, CWC22, ALDH6A1, CYP4F2, LEPR, GLB1L2, CTNND1, MYO7A, MCEMP1, RAD51L3-RFFL, MED19, DOK1, LMO2, NEK9, CSTL1, HEXA-AS1, CDT1, HMGXB4, PTCD3, NFKBIA, MIA2, BTG3, ISL2, DNAJC5, FLJ13224,
NUDT19, MIR603, LCMT2, PCSK7, OSGEP, NCOA2, MLF2, B9D2, CDKL5, MIR1182, MAP3K4, POMP, HOMER1, BET1L, NPM1, HNRNPM, MRPL15, CADPS2, DNAJB6, CCDC163, FRMD5, PCID2, IGSF8, ELF1, APIP,
P2RX4, NIPA1, KCNAB2, HCCS, HCFC2, IGSF11, IFNK, MIR548A3, HNRNPA2B1, IMPACT, COQ5, CTBS, ASPHD1, PEBP1, PCDHGB1, MRGPRX4, NDUFB6, CPXM1, GLRX, CD163L1, NF1, CAPN7, GAS1, FOXP1, NSUN5,
CMTR1, SLC60A2, MACF1, CPZ, MAK, CDK19, MZT2B, RBM27, OTX2-AS1, EPB41L4B, MTERF3, LOC440040, LDHAL6A, HEATR5B, HACD3, AARSD1, MIR9-2, NSUN4, CYRIB, ALDH3B1, LOC100506804, ESF1, GUSBP5, DVL2, IRGC,
KRT10, CCN2, NEDD4, APOBEC3B, CCND2, TIMM29, FAM86C2P, PPP1R37, RANBP6, DCUN1D4, CLASRP, STUM, FASTKD3, GPR19, NEUROG1, CRKL, GNG12, DIRAS2, EFHD2, NUDT18, HOXA5, DDX19A, CEMIP, SHLD2, PLCB3,
HES4, PRF1, APOC1, CRTC1, ASL, FAM229B, POLR1B, PKIG, CACNA1A, GPR84, QNG1, NACA, EIF2AK4, REG1CP, ERF, PTHLH, EIF2S2, LINC01565, DENND2C, CIBAR1P2, MRPS25, COMMD6, MIR3939, PCSK9, MAP4K1,
DFFB, LOC100129518, CD99L2, PNRC1, NBEAL1, DOP1B, DEFB112, MIR3665, DDX21, RAB13, FBRS, TEX44, CYB5R2, DDX31, ANKK1, LRP10, PTPMT1, COX14, PRKAR1A, EPAS1, MCUR1, ASTN2, CHAC2, OGT, PTPRN2,
PRPF4, PDE6B, ATRIP, MIR4776-1, ENSA, IL40, CSF1, ANKS3, DNTTIP1, CDSN, CFAP210, HNRNPC, EMX2, DDX10, ADAM10, CDC20B, CORO7-PAM16, BEND2, PGBD5, NRSN2, MXI1, MYORG, EIF3I, GABARAPL2, BMAL1,
DNAJB12, ARPC4, FANCI, PTK2B, MIR520D, MARCHF4, NR2F2, OR2T10, DEF6, AP3S2, MIR4711, BRD2, RADIL, MIR4779, ADGRE2, PICK1, KIAA1191, PUS10, LRRFIP2, CLDN11, HMGN2P46, BRIP1, GDA, ANAPC11, GEMIN8P4,
FLCN, EVA1C, CPEB4, NUCKS1, BMAL2, MIR4698, ANKFY1, H4C5, CDC123, ARL6IP6, MEGF8, PAPSS1, PSME4, DCUN1D1, VMA22, POFUT3, RABGEF1, PSENEN, PINX1, MBD6, FKBP14, CD109, NCOA6, ALS2CL, FUT6,
LOC100506388, DEFB115, GAL3ST2, C11orf96, ARL6IP5, EP300, DCAF5, HSD17B14, PLXDC1, KIAA1143, NCAPD3, KSR2, P4HTM, KRTAP3-3, CARMN, LINC00313, MME, PRLHR, ADRB2, CPSF6, PFKFB4, FGD1, DDRGK1, RAD17, KDELR1,
NOP58, MIR548H2, LRRC8D, FNDC11, DYNLT3, ABCE1, NPTX1, RAB3IL1, ARPC5L, ACP6, PLA2G2A, MIR3692, GPN3, LAMTOR5, CERS5, PIGH, MYCBP, HOXA4, MIR659, CIRBP-AS1, IL36A, ERVV-1, H3C7, ATP6V0A1, ACE2,
NDUFB2, GNA12, LOC729506, HAX1, EHD3, PLK4, LPAR6, CHTOP, PPP1R3G, TSLIG3C, HMGCLL1, ARAP3, KDM2B, BRD10, DYM, NR1D1, FBP1, LMAN2, COL1A2, ACVRL1, MTSS1, ABHD14B, GNG10, KLHL15, EDAR,
ENKUR, BACH1, DDX25, GDPD1, MIR449C, L3MBTL1, MRPS26, MMAA, PARP14, MYH9, C3, AGR2, NYAP1, NOP2, VIRMA, FAM204A, DHX36, MYL12A, RCOR3, PGM3, GPR82, CCDC85C, HIPK2, PIK3C2B, EEFSEC,
HLTF, PRKD1, ATP5F1E, KLRB1, VSIR, PAXBP1-AS1, PPIG, CAPN1, EDA, CEP112, CBX2, INTS13, DAB1, CSMD3, CENPS-CORT, BTN3A2, PISD, ASB12, FSD2, BTBD1, NUMBL, PAPOLB, DCXR, LRRN2, OR10A3,
CYTH3, ATCAY, GNL2, DPP4, AGBL3, FBF1, LRRC8A, MZT1, AFDN, PCK2, KLRF2, MCM3AP-AS1, AZI2, METAP1, NEURL3, CRB1, MSANTD3, CLK3, ATAD3B, LINC00575, ALDH3A2, AR, MAP1LC3B2, TMEM131L, MAPK8IP2,
DUSP2, KSR1, LAMC3, GSTCD, HOXA9, ANKRD27, PAXBP1, PEX5, CRABP2, OR8B8, INTS10, CWC27, MYH10, CAPS, NAXD, NUP88, NUBPL, NR1I3, SNU13, LOC100289361, MIR371B, C18ORF21, B4GALT5, OR4K5, RBM39,
G6PC1, DCAF4, KLC1, HJURP, HTR7P1, C1orf35, EVI5, POLR1A, CHPF, NDOR1, CLOCK, PIGC, E2F1, IKBKE, CNPY2, NECTIN3, KRT34, SPACDR, JMJD8, MVB12B, HNRNPD, NPY4R, COX5A, IRGQ, LMO3,
CC2D1B, PSMG4, C5, EIF2AK2, H2AC11, PAK1IP1, PDE8A, NDC80, LENG1, H1-7, ANKRD37, RALB, LOC148413, ABCB9, AK1, KATNB1, MPHOSPH6, ASH1L, RBM5-AS1, NOTCH3, NAPSA, KCNF1, GPR135, NCSTN, KLHL13,
PDZD8, LYPLA1, CCNE1, CFI, DESI2, HECA, METRN, MAP4K4, KHNYN, NECTIN1, G6PC3, COL8A2, NUDT1, NUCB2, NOC2L, LYSMD1, ANKRD53, EPHA4, CENPA, NDUFS6, MIMS2, GPX3, EVC, DENND5B, EYA4,
POU2F1, PRDX3, MARK1, APOC2, AURKA, GMEB2, REXO4, CCDC87, KCNJ4, ADAM19, PATL1, MSI2, NGEF, NEK8, NOL7, APOA5, H4C4, FHIP2B, FTX, CIB4, C9orf163, PARP16, OR8D1, IQCF4P, RCAN3AS,
MRPL11, ISG15, PGR, EML2, GOLT1B, FMC1, C5AR2, CIAO1, CD74, DAXX, NAPRT, CSTF2, C5orf15, HPS6, FGG, LBH, KIAA1586, CRYGN, ADNP, IL18, NDUFB3, RAB33A, PBLD, KBTBD3, CISD2,
FIBP, MIR4505, ECI2, PIM1, FBXO8, ARHGEF10, NR1H3, MSL3, FLNA, ACCS, MIR4736, BRPF1, CHRNA9, GFM1, EREG, ONECUT2, RAPGEF4, OCLN, COQ2, FURIN, PARD3B, NUMB, DNAJB4, NCOA3, NIPA2,
MRGPRX3, LOC284080, EOLA2, DHX8, PCNX4, HLA-H, PSTK, ABHD8, HEYL, KLK11, PTPN4, GDAP2, LOC100126784, TENT5C, EGR3, GLRX2, ATP5F1C, MX1, EPB41L5, PXDNL, KCTD12, MARCHF9, KIF25, PART1, PCED1A,
OSGIN1, ATP11B, MIR135B, ITGA1, MTM1, AP1G1, DNAJC21, ISX, MKKS, NOL3, KLK7, DCSTAMP, CEP72, NFAT5, CAPZA2, LOC100506688, LOC100129034, POLR2E, CSRNP2, C2orf15, OR51G2, ABCA8, MIR320C1, MIR4781, APOM,
BUB1, ANKRD36, LOC200772, QARS, LPCAT3, CDCP1, HUS1, COL11A1, H3C6, DCAF12, DSCR9, ATG101, ACBD4, PMS2P3, METTL6, MNX1, AGO1, FMNL1, ANXA3, MICOS10, ATF1, ADGRG6, DNMBP, DGCR2, FOSB,
GPD1, MIR31HG, MCTS2, FANCC, HHEX, C18orf63, GRAMD1C, CETN4P, DUSP11, NT5C3A, PLK3, MIR4658, PTPN1, MRPL27, FAM199X, LOC100506023, PACS1, OTULIN, LTO1, BNIP3L, NDUFA9, MLH1, LMBR1L, MT3, LPIN2,
NDUFA13, METAP1D, MIR1-2, MIR4262, ABCB6, MATCAP1, ACADVL, EPB41L2, PTPN21, CZIB, CREB3L3, CEP63, ATXN7L2, MIR103B2, PTCHD4, MIR548F4, PTPRC, NPAS4, MRPL2, CAPRIN2, C2orf68, GAGE5, LRRC59, RAD54B, PTPRE,
AKR1B10, LXN, JUNB, MIR18B, IGFBP6, QPRT, MFAP3, NDUFC1, MIR646HG, FCRLA, DNAJB9, PARP6, MIR3155B, FGF2, SNHG32, PTGER3, DYRK1A, CYB5R4, NKIRAS2, RMP64, LINC00466, ALOX12P2, PPEF2, C10orf67, CHD1,
MIR3912, RAB3C, AIFM3, CPNE5, CUX1, EIF4E3, LOC100505478, GTF2H3, KCNJ9, HAO2, LOC100507346, P2RY8, GPATCH11, CFAP47, C19orf44, MLKL, RAB21, GZMA, DNPEP, COLGALT1, PFKM, KPNA2, LGALS1, CCND3, CDKAL1,
PLEK2, DNM3, NANOGNB, TMT1A, POGLUT3, ERGIC3, GNA13, INO80B-WBP1, GPX1, PTBP1, ATP6V1F, KCNJ12, CEP104, GRIK1-AS1, LIN7B, NQO2, LDHB, CTXN1, KRTAP7-1, ABCD4, ASGR2, ACOD1, ANKRD54, PRMT5, LOC152225,
CTHRC1, MIR183, OR2D2, CENPQ, HSPE1, CTPS1, PDE4D, PPP3R1, COL13A1, CIMAP1C, ELL, EHD1, DGKH, MIR103B1, RETREG3, LOC728739, CTSK, ARRDC1-AS1, RAB32, C12orf57, PACSIN3, OCIAD2, ACADS, CDKN3, PROM1,
GJC2, CDAN1, ARMC6, NUP35, SLX9, KCNQ1OT1, COPS8, MMRN1, MRPS22, NCKAP5L, LY6K, PCDHB16, PRPF38B, DDX5, ACTG2, DDX3Y, PLK2, LIPT1, MEIOB, KASH5, REEP3, MTRNR2L4, PLEKHG5, SPMIP5, LRP8,
HOXC13, MRPS18A, CATSPERG, POM121C, BMF, ITFG2, OCRL, KERA, MMP14, NPR3, MANF, GAPDHS, EMC10, REXO1, PLEKHG2, ENGASE, PRPF31, TENT4A, MED16, CD1D, GAB2, NEIL2, RABGAP1L, HMGXB3, C19orf48P,
MTHFS, ACTB, CEP89, STEEP1, LOC646999, PPIH, LRTOMT, PPCDC, NUDT22, CLBA1, EPS8L3, MIR601, EXOC3L1, MPP4, IL15RA, RAB3D, PRPF6, GMCL2, MILR1, CACNB4, MIR760, DPAGT1, DCPH1, CARD6, PRO0611,
FBXL20, NDUFB4, CNST, EXOSC6, MOB3C, CYB561D1, FCGR2A, KAT14, DNAJC9-AS1, METTL14, LEAP2, FAM24A, H2AJ, FUBP3, ACAA1, HOXA1, GTF2IRD2B, MXD3, IFT25, PHC2, PKD1L2, ELOVL5, PLEKHB2, KRT40, AGAP11,
HAL, EPHB4, LINC00525, LYVE1, OS9, MIR4674, NCAPG, LHPP, GPATCH4, MIR1252, HJV, JMJD4, KDM1A, MIR4300, MTAP, LRP4, ASAH1, MYO1A, ING3, AK2, GCG, KRT16, ATP8B3, PRKCD, PRSS56,
CSN1S1, E2F4, CIP2A, LOC221122, RBM26-AS1, FERMT1, CCSER1, NOSIP, PHF13, LANCL3, CLCN3, MASP1, PRND, HSD3B7, BCKDK, HYKK, AKTIP, LOC643542, MED29, CCNJ, PRKAG1, PERP, TASOR, CDC20, ETV4,
ALDH8A1, NCOA4, BTBD3, CLEC1A, LOC93432, RBAK-RBAKDN, PAK1, LOC642236, INPP1, FAM169A, NICOL1, CLUH, PER1, LMAN2L, IKZF4, PPP2R2C, KLK5, CDC14B, DDX28, PDGFD, LOC91450, CHMP4B, LITAF, KRT5, CNOT2,
LOC100268168, DAP3, IFNA4, COX6A1, GMPPA, DZANK1, MIR196B, OR10X1, ADIRF, CCDC92, PTPN11, PEX5L, GIMAP8, CCNH, PELO, DPH7, RDH5, AMER1, MST1P2, PPP2R1B, NNMT, GOSR1, ARL1, GIPC2, MCCC2,
BTBD8, GNRH1, RAB3GAP1, PRR29, PAFAH1B2, REV3L, FZD1, MCEE, ABO, CDHR5, EPS15L1, MTHFR, MUTYH, HSPA13, RFK, CLUL1, MIR549A, DAPK1, HNRNPLL, LINC01547, POLD1, CTC1, GNPDA2, ADAMTS1, HACD2,
AP3D1, MCPH1, KLHL2, BLVRA, FLOT2, AHCYL2, MAGI1, PCDHB17P, CSHL1, HBBP1, MRPL41, BUB1B, DCAF12L2, LRATD1, MTOR, HHLA1, CHLSN, CNTNAP5, MIR586, CKAP2L, ADAT3, MBD3, H3C10, ANKH, CDNF

Gene set: MAFK
v-maf avian musculoaponeurotic fibrosarcoma oncogene homolog K. The developmentally regulated expression of the globin genes depends on upstream regulatory elements termed locus control regions (LCRs). LCRs are associated with powerful enhancer activity that is mediated by the transcription factor NFE2 (nuclear factor erythroid-2). NFE2 recognition sites are also present in the gene promoters of 2 heme biosynthetic enzymes, porphobilinogen deaminase (PBGD; MIM 609806) and ferrochelatase (FECH; MIM 612386). NFE2 DNA-binding activity consists of a heterodimer containing an 18-kD Maf protein (MafF, MafG (MIM 602020), or MafK) and p45 (MIM 601490). Both subunits are members of the activator protein-1 superfamily of basic leucine zipper (bZIP) proteins (see MIM 165160). Maf homodimers suppress transcription at NFE2 sites.[supplied by OMIM, Nov 2008] (NCBI Entrez Gene Database, 7975)
Link: http://www.ncbi.nlm.nih.gov/gene/7975
